Organism: Homo sapiens
Source: Alliance of Genome Resources disease annotations
Evidence codes: IEA electronic annotation

Associated genes (6):
- GCK (glucokinase): implicated via orthology, IEA based on GLK1 (Sce)
- HK1 (hexokinase 1): implicated via orthology, IEA based on GLK1 (Sce)
- HK2 (hexokinase 2): implicated via orthology, IEA based on GLK1 (Sce)
- HK3 (hexokinase 3): implicated via orthology, IEA based on GLK1 (Sce)
- HKDC1 (hexokinase domain containing 1): implicated via orthology, IEA based on GLK1 (Sce)
- INS (insulin): implicated via orthology, IEA based on Ins2 (Mmu)

Further genes annotated to more specific terms (5):
ABCC8, GLIS3, KCNJ11, PTF1A, ZFP57

Disease: neonatal diabetes mellitus
A diabetes mellitus that is characterized by hyperglycemia occurring within the first 6 months of life.
Identifier: DOID:11717
Synonyms: diabetes mellitus syndrome in newborn infant; neonatal diabetes
Parent terms: is a Infant, Newborn, Diseases; is a diabetes mellitus
Child terms with annotated genes: transient neonatal diabetes mellitus (3); neonatal diabetes mellitus with congenital hypothyroidism (1); permanent neonatal diabetes mellitus (5)
